# TG(15:0/22:6(4Z,7Z,10Z,13Z,16Z,19Z)/22:6(4Z,7Z,10Z,13Z,16Z,19Z))

Organism: Homo sapiens
Source: Harmonizome dataset HMDB Metabolites of Enzymes
Set type: metabolite
Association: protein-metabolite associations by manual literature curation
Measurement: association by literature curation

Genes (34):
- PNLIP (pancreatic lipase)
- CEL (carboxyl ester lipase)
- LIPA (lipase A, lysosomal acid type)
- PNPLA4 (patatin like domain 4, phospholipase and triacylglycerol lipase)
- PNPLA3 (patatin like domain 3, 1-acylglycerol-3-phosphate O-acyltransferase)
- LIPF (lipase F, gastric type)
- DGAT2 (diacylglycerol O-acyltransferase 2)
- MOGAT2 (monoacylglycerol O-acyltransferase 2)
- APOC3 (apolipoprotein C3)
- APOA5 (apolipoprotein A5)
- LIPG (lipase G, endothelial type)
- CETP (cholesteryl ester transfer protein)
- MOGAT3 (monoacylglycerol O-acyltransferase 3)
- PLB1 (phospholipase B1)
- APOA4 (apolipoprotein A4)
- SLC27A1 (solute carrier family 27 member 1)
- MOGAT1 (monoacylglycerol O-acyltransferase 1)
- MTTP (microsomal triglyceride transfer protein)
- DGAT1 (diacylglycerol O-acyltransferase 1)
- CES1 (carboxylesterase 1)
- CPT1A (carnitine palmitoyltransferase 1A)
- LIPC (lipase C, hepatic type)
- P4HB (prolyl 4-hydroxylase subunit beta)
- APOB (apolipoprotein B)
- LIPE (lipase E, hormone sensitive type)
- CD36 (CD36 molecule (CD36 blood group))
- PNLIPRP1 (pancreatic lipase related protein 1)
- CPT1B (carnitine palmitoyltransferase 1B)
- MGLL (monoglyceride lipase)
- APOA1 (apolipoprotein A1)
- LPL (lipoprotein lipase)
- CPT2 (carnitine palmitoyltransferase 2)
- APOE (apolipoprotein E)
- PNLIPRP2 (pancreatic lipase related protein 2 (gene/pseudogene))

Link: http://www.hmdb.ca/metabolites/HMDB43799
